Organic anion transport
Rattus norvegicus, Reactome, Enrichment Map gene sets

Identifier: R-RNO-561048.1
Note: members projected from human orthologs

Genes (4):
Slc22a8, Slc22a7, Slc22a12, Slc22a6
